GO term: positive regulation of ubiquitin-dependent endocytosis
Species: Drosophila melanogaster
Database: Gene Ontology annotations
Description: Any process that activates or increases the frequency, rate or extent of ubiquitin-dependent endocytosis.
Identifier: GO:2000397
Synonyms: positive regulation of ubiquitin-mediated endocytosis
Parent terms: is a positive regulation of endocytosis; is a positive regulation of protein transport; is a regulation of ubiquitin-dependent endocytosis
Regulates: positively regulates ubiquitin-dependent endocytosis
Aspect: biological process
Evidence codes: IDA direct assay

Genes annotated directly (1):
- sdt (stardust): involved in, IDA PMID:28400441
